Gene set: GOMF_RRNA_CYTOSINE_C5_METHYLTRANSFERASE_ACTIVITY
Species: Mus musculus
Database: MSigDB 2026.2.Mm, GO molecular function
Description: rRNA (cytosine-C5-)-methyltransferase activity
Exact source: GO:0009383

Members (5):
Nsun5, Nop2, Nsun2, Nsun6, Nsun4
